# 1,2-DIBROMO-4-(1,2-DIBROMOETHYL)CYCLOHEXANE

Organism: Homo sapiens
Source: DSigDB
Evidence: ChEMBL activity

Targets (2):
- AR (androgen receptor)
- TDP1 (tyrosyl-DNA phosphodiesterase 1): Potency 31622.8 nM
